# congenital fibrosis of the extraocular muscles

Organism: Xenopus tropicalis
Source: Alliance of Genome Resources disease annotations
Evidence codes: IEA electronic annotation

An ocular motility disease that is characterized by the inability to move the eyes in certain directions, droopy eyelids and eyes that are fixed in an abnormal position.

Associated genes (9):
- ackr3 (atypical chemokine receptor 3): implicated via orthology, IEA based on ACKR3 (Hsa)
- kif21a (kinesin family member 21A): implicated via orthology, IEA based on Kif21a (Mmu)
- tubb (tubulin beta class I): implicated via orthology, IEA based on TUB2 (Sce)
- tubb1 (tubulin beta 1 class VI): implicated via orthology, IEA based on TUB2 (Sce)
- tubb2b (tubulin beta 2B class IIb): implicated via orthology, IEA based on TUB2 (Sce)
- tubb3 (tubulin beta 3 class III): implicated via orthology, IEA based on TUB2 (Sce), Tubb3 (Mmu)
- tubb4a (tubulin beta 4A class IVa): implicated via orthology, IEA based on TUB2 (Sce)
- tubb4b (tubulin beta 4B class IVb): implicated via orthology, IEA based on TUB2 (Sce)
- tubb6 (tubulin beta 6 class V): implicated via orthology, IEA based on TUB2 (Sce)

Further genes annotated to more specific terms (2):
col25a1.2 phox2a

Identifier: DOID:0080143
Synonyms: CFEOM; congenital external ophthalmoplegia; congenital fibrosis of extraocular muscles; congenital fibrosis syndrome; congenital ophthalmoplegia; general fibrosis syndrome
Parent terms: is a physical disorder; is a ocular motility disease; is a ophthalmoplegia; is a Fibrosis
Child terms with annotated genes: congenital fibrosis of the extraocular muscles 1 (1); congenital fibrosis of the extraocular muscles 2 (1); congenital fibrosis of the extraocular muscles 3A (1); congenital fibrosis of the extraocular muscles 5 (1)
